# PMC5289111-peerj-05-2831-s003.xlsx-Down gene-Unnamed 1

Organism: Homo sapiens
Source: Enrichr library Rummagene signatures
Set type: gene sets mined from supplementary tables of open-access papers
Resource: https://rummagene.com/

Labelled down (59):
- RUNX2 (RUNX family transcription factor 2)
- STAT3 (signal transducer and activator of transcription 3)
- STAT5A (signal transducer and activator of transcription 5A)
- GLI1 (GLI family zinc finger 1)
- LEF1 (lymphoid enhancer binding factor 1)
- TFAP2A (transcription factor AP-2 alpha)
- ETS1 (ETS proto-oncogene 1, transcription factor)
- TCF7L2 (transcription factor 7 like 2)
- YY1 (YY1 transcription factor)
- FOXO3 (forkhead box O3)
- E2F1 (E2F transcription factor 1)
- HNF1A (HNF1 homeobox A)
- SMAD4 (SMAD family member 4)
- NFKB1 (nuclear factor kappa B subunit 1)
- CEBPA (CCAAT enhancer binding protein alpha)
- STAT5B (signal transducer and activator of transcription 5B)
- PPARA (peroxisome proliferator activated receptor alpha)
- EP300 (EP300 lysine acetyltransferase)
- CEBPD (CCAAT enhancer binding protein delta)
- NFIC (nuclear factor I C)
- POU2F1 (POU class 2 homeobox 1)
- RELA (RELA proto-oncogene, NF-kB subunit)
- PAX3 (paired box 3)
- SMAD1 (SMAD family member 1)
- SMAD2 (SMAD family member 2)
- NR1H2 (nuclear receptor subfamily 1 group H member 2)
- NKX2-2 (NK2 homeobox 2)
- PPARG (peroxisome proliferator activated receptor gamma)
- FOXA1 (forkhead box A1)
- NOTCH1 (notch receptor 1)
- TBP (TATA-box binding protein)
- HNF4A (hepatocyte nuclear factor 4 alpha)
- CREB1 (cAMP responsive element binding protein 1)
- RARA (retinoic acid receptor alpha)
- E2F4 (E2F transcription factor 4)
- CEBPB (CCAAT enhancer binding protein beta)
- HNF1B (HNF1 homeobox B)
- RBPJ (recombination signal binding protein for immunoglobulin kappa J region)
- SP1 (Sp1 transcription factor)
- STAT2 (signal transducer and activator of transcription 2)
- STAT1 (signal transducer and activator of transcription 1)
- SMAD3 (SMAD family member 3)
- FOXO1 (forkhead box O1)
- REL (REL proto-oncogene, NF-kB subunit)
- POU1F1 (POU class 1 homeobox 1)
- SMAD6 (SMAD family member 6)
- CTNNB1 (catenin beta 1)
- FOXA2 (forkhead box A2)
- NR1H3 (nuclear receptor subfamily 1 group H member 3)
- GLI2 (GLI family zinc finger 2)
- PGR (progesterone receptor)
- USF1 (upstream transcription factor 1)
- PDX1 (pancreatic and duodenal homeobox 1)
- JUN (Jun proto-oncogene, AP-1 transcription factor subunit)
- FOXM1 (forkhead box M1)
- SPI1 (Spi-1 proto-oncogene)
- GATA1 (GATA binding protein 1)
- NR2F2 (nuclear receptor subfamily 2 group F member 2)
- DBP (D-box binding PAR bZIP transcription factor)

Study: PMC5289111
